# phb

Organism: Homo sapiens
Source: Harmonizome dataset GeneRIF Biological Term Annotations
Set type: biological term
Association: gene-biological term associations from literature-supported statements describing functions of genes
Measurement: association by literature curation

prohibitin. This gene is evolutionarily conserved, and its product is proposed to play a role in human cellular senescence and tumor suppression. Antiproliferative activity is reported to be localized to the 3' UTR, which is proposed to function as a trans-acting regulatory RNA. Several pseudogenes of this gene have been identified. Alternative splicing results in multiple transcript variants. [provided by RefSeq, Jul 2013] (NCBI Entrez Gene Database, 5245)

Genes (9):
ESR1, PHB1, MTHFR, TNF, NR1I2, BRCA1, PHB2, PHB1P3, KPNA4
